Organism: Pseudomonas aeruginosa PAO1
Source: Gene Ontology annotations
Aspect: molecular function
Further genes annotated only to more specific terms: 635
Evidence codes: IEA electronic annotation

Genes annotated directly (1):
- PA0168 (hypothetical protein): enables, IEA

GO term: anion binding
Binding to an anion, a charged atom or group of atoms with a net negative charge.
Identifier: GO:0043168
Parent terms: is a ion binding
Child terms with annotated genes: ATP binding (348); GTP binding (28); FMN binding (34); AMP binding (3); GDP binding (1); pyridoxal phosphate binding (65); cAMP binding (1); molybdate ion binding (1); thiamine pyrophosphate binding (15); phosphopantetheine binding (13); carboxylic acid binding (10); cyclic-di-GMP binding (11); phosphate ion binding (1); sulfate binding (2); glutathione binding (2); ADP binding (3); flavin adenine dinucleotide binding (101); NADP+ binding (4); NADPH binding (2); NAD+ binding (10); NADH binding (1); guanosine tetraphosphate binding (6); acyl-CoA binding (2); tungstate binding (1); enterobactin binding (2)
